Organism: Drosophila melanogaster
Source: Alliance of Genome Resources disease annotations
Evidence codes: IEA electronic annotation

Associated genes (8):
- CG41520 (uncharacterized protein): implicated via orthology, IEA based on ANGPT2 (Hsa)
- Dh31-R (Diuretic hormone 31 Receptor): implicated via orthology, IEA based on CALCRL (Hsa)
- Ets65A (Ets at 65A): implicated via orthology, IEA based on ERG (Hsa)
- hec (hector): implicated via orthology, IEA based on CALCRL (Hsa)
- Piezo (piezo): implicated via orthology, IEA based on PIEZO1 (Hsa)
- Pvr (PDGF- and VEGF-receptor related): implicated via orthology, IEA based on Flt4 (Mmu)
- Pzl (Piezo-like): implicated via orthology, IEA based on PIEZO1 (Hsa)
- stan (starry night): implicated via orthology, IEA based on CELSR1 (Hsa)

Further genes annotated to more specific terms (1):
- Eph (Eph receptor tyrosine kinase)

Disease: hereditary lymphedema
A lymphedema commonly located in legs, caused_by congenital abnormalities in the lymphatic system.
Identifier: DOID:0050580
Synonyms: congenital familial lymphedema; congenital hereditary lymphedema; congenital hereditary lymphedemas; hereditary lymphedemas; PCL; primary congenital lymphedema
Parent terms: is a lymphedema; is a genetic disease
Child terms with annotated genes: hereditary lymphedema IA (1); central conducting lymphatic anomaly (1)
